# SW837

Organism: Homo sapiens
Source: Harmonizome dataset CCLE Cell Line Gene Mutation Profiles
Set type: cell line
Association: gene-cell line associations by mutation of gene in cell line
Measurement: gene mutation by hybrid capture sequencing

Genes (86):
- AAK1 (AP2 associated kinase 1)
- ABL2 (ABL proto-oncogene 2, non-receptor tyrosine kinase)
- ACACA (acetyl-CoA carboxylase alpha)
- ACVR2A (activin A receptor type 2A)
- ADAM17 (ADAM metallopeptidase domain 17)
- ADCK1 (aarF domain containing kinase 1)
- ADGRB3 (adhesion G protein-coupled receptor B3)
- ADGRG4 (adhesion G protein-coupled receptor G4)
- AKAP6 (A-kinase anchoring protein 6)
- AKAP9 (A-kinase anchoring protein 9)
- ALPK1 (alpha kinase 1)
- ALPK2 (alpha kinase 2)
- AMER1 (APC membrane recruitment protein 1)
- APC (APC regulator of Wnt signaling pathway)
- AURKC (aurora kinase C)
- CACNB2 (calcium voltage-gated channel auxiliary subunit beta 2)
- CDK11B (cyclin dependent kinase 11B)
- CEP43 (centrosomal protein 43)
- CLTCL1 (clathrin heavy chain like 1)
- CSNK1G2 (casein kinase 1 gamma 2)
- CUBN (cubilin)
- DNAH8 (dynein axonemal heavy chain 8)
- EDN1 (endothelin 1)
- EP300 (EP300 lysine acetyltransferase)
- EPHA5 (EPH receptor A5)
- EPHA6 (EPH receptor A6)
- EPHB6 (EPH receptor B6)
- FBXW7 (F-box and WD repeat domain containing 7)
- FER (FER tyrosine kinase)
- FGFR3 (fibroblast growth factor receptor 3)
- FLI1 (Fli-1 proto-oncogene, ETS transcription factor)
- FUS (FUS DNA/RNA binding protein)
- GRIA3 (glutamate ionotropic receptor AMPA type subunit 3)
- GRIN2B (glutamate ionotropic receptor NMDA type subunit 2B)
- GUCY2C (guanylate cyclase 2C)
- HECW1 (HECT, C2 and WW domain containing E3 ubiquitin protein ligase 1)
- HNF1A (HNF1 homeobox A)
- HSP90B1 (heat shock protein 90 beta family member 1)
- ILK (integrin linked kinase)
- ITGB4 (integrin subunit beta 4)
- KDR (kinase insert domain receptor)
- KLK7 (kallikrein related peptidase 7)
- KRAS (KRas proto-oncogene, GTPase)
- LETM2 (leucine zipper and EF-hand containing transmembrane protein 2)
- MAF (MAF bZIP transcription factor)
- MAML3 (mastermind like transcriptional coactivator 3)
- MAP3K1 (mitogen-activated protein kinase kinase kinase 1)
- MAP3K14 (mitogen-activated protein kinase kinase kinase 14)
- MAP4K1 (mitogen-activated protein kinase kinase kinase kinase 1)
- MAPK10 (mitogen-activated protein kinase 10)
- MLKL (mixed lineage kinase domain like pseudokinase)
- MSH3 (mutS homolog 3)
- MTMR11 (myotubularin related protein 11)
- MYC (MYC proto-oncogene, bHLH transcription factor)
- MYLK (myosin light chain kinase)
- NCAM1 (neural cell adhesion molecule 1)
- NCOA3 (nuclear receptor coactivator 3)
- NEK3 (NIMA related kinase 3)
- NFATC1 (nuclear factor of activated T cells 1)
- NFIA (nuclear factor I A)
- NOTCH4 (notch receptor 4)
- NPR1 (natriuretic peptide receptor 1)
- NPRL2 (NPR2 like, GATOR1 complex subunit)
- NR1H2 (nuclear receptor subfamily 1 group H member 2)
- NR4A3 (nuclear receptor subfamily 4 group A member 3)
- PCDH15 (protocadherin related 15)
- PDE4DIP (phosphodiesterase 4D interacting protein)
- PRKDC (protein kinase, DNA-activated, catalytic subunit)
- RECQL4 (RecQ like helicase 4)
- RPGRIP1 (RPGR interacting protein 1)
- RPS6KA5 (ribosomal protein S6 kinase A5)
- SPEN (spen family transcriptional repressor)
- STK31 (serine/threonine kinase 31)
- TESK1 (testis associated actin remodelling kinase 1)
- THBS3 (thrombospondin 3)
- TIAM1 (TIAM Rac1 associated GEF 1)
- TIE1 (tyrosine kinase with immunoglobulin like and EGF like domains 1)
- TLK1 (tousled like kinase 1)
- TP53 (tumor protein p53)
- TP63 (tumor protein p63)
- TPR (translocated promoter region, nuclear basket protein)
- TRPM6 (transient receptor potential cation channel subfamily M member 6)
- TRPS1 (transcriptional repressor GATA binding 1)
- TTN (titin)
- VEGFC (vascular endothelial growth factor C)
- XPC (XPC complex subunit, DNA damage recognition and repair factor)
